Organism: Homo sapiens
Source: Harmonizome dataset HMDB Metabolites of Enzymes
Set type: metabolite
Association: protein-metabolite associations by manual literature curation
Measurement: association by literature curation

Genes (34):
- APOA1 (apolipoprotein A1)
- APOA4 (apolipoprotein A4)
- APOA5 (apolipoprotein A5)
- APOB (apolipoprotein B)
- APOC3 (apolipoprotein C3)
- APOE (apolipoprotein E)
- CD36 (CD36 molecule (CD36 blood group))
- CEL (carboxyl ester lipase)
- CES1 (carboxylesterase 1)
- CETP (cholesteryl ester transfer protein)
- CPT1A (carnitine palmitoyltransferase 1A)
- CPT1B (carnitine palmitoyltransferase 1B)
- CPT2 (carnitine palmitoyltransferase 2)
- DGAT1 (diacylglycerol O-acyltransferase 1)
- DGAT2 (diacylglycerol O-acyltransferase 2)
- LIPA (lipase A, lysosomal acid type)
- LIPC (lipase C, hepatic type)
- LIPE (lipase E, hormone sensitive type)
- LIPF (lipase F, gastric type)
- LIPG (lipase G, endothelial type)
- LPL (lipoprotein lipase)
- MGLL (monoglyceride lipase)
- MOGAT1 (monoacylglycerol O-acyltransferase 1)
- MOGAT2 (monoacylglycerol O-acyltransferase 2)
- MOGAT3 (monoacylglycerol O-acyltransferase 3)
- MTTP (microsomal triglyceride transfer protein)
- P4HB (prolyl 4-hydroxylase subunit beta)
- PLB1 (phospholipase B1)
- PNLIP (pancreatic lipase)
- PNLIPRP1 (pancreatic lipase related protein 1)
- PNLIPRP2 (pancreatic lipase related protein 2 (gene/pseudogene))
- PNPLA3 (patatin like domain 3, 1-acylglycerol-3-phosphate O-acyltransferase)
- PNPLA4 (patatin like domain 4, phospholipase and triacylglycerol lipase)
- SLC27A1 (solute carrier family 27 member 1)

Set: TG(20:0/18:1(11Z)/18:1(11Z))
Link: http://www.hmdb.ca/metabolites/HMDB45716
